microRNA set: regulation of skeletal muscle acetylcholine-gated channel clustering (GO:1904393)
Species: Mus musculus
Database: miEAA, GO Annotations indirect mature

microRNAs (14):
mmu-miR-3057-3p, mmu-miR-10a-5p, mmu-miR-384-3p, mmu-miR-301b-3p, mmu-miR-10b-5p, mmu-miR-1953, mmu-miR-149-5p, mmu-miR-450b-3p, mmu-miR-5113, mmu-miR-3100-5p, mmu-miR-298-5p, mmu-miR-3090-3p, mmu-miR-3082-5p, mmu-miR-425-5p
